Organism: Homo sapiens
Source: KEA3, BioGRID 2021 library
Content: binding partners from BioGRID

Interacting proteins (9):
- APP (amyloid beta precursor protein)
- COX4I1 (cytochrome c oxidase subunit 4I1)
- HNRNPL (heterogeneous nuclear ribonucleoprotein L)
- IL6R (interleukin 6 receptor)
- PCDHB15 (protocadherin beta 15)
- PPP1R21 (protein phosphatase 1 regulatory subunit 21)
- RECQL4 (RecQ like helicase 4)
- STAM (signal transducing adaptor molecule)
- TCP10L (t-complex 10 like)

Kinase: TBCK (TBC1 domain containing kinase)
